Organism: Mus musculus (genes given as human orthologs)
Source: ChEA3, literature ChIP-seq library
Content: genes bound by the factor in one published ChIP-seq study

Putative targets (889):
ABCA7, ABCB10, ABHD13, ABL1, ABRAXAS2, ACAP3, ACKR4, ACSS2, ACTR2, ACVR1B, ADAM18, ADAM7, ADARB1, ADCY1, ADCY5, ADIPOR2, AFTPH, AGBL2, AGO3, AGPAT5, AHSA2P, AIFM2, AIMP2, AIP, AK1,
ALDOC, ALKBH1, ANKRD10, ANKRD13B, ANKRD33, ANKRD40, ANKS3, AP4E1, APEH, APOF, ARF5, ARGLU1, ARHGAP12, ARHGAP9, ARHGEF7, ARHGEF9, ARID2, ARL2, ARSA, ASAP1, ASPA, ASPH, ASXL2, ATAD2, ATF6B,
ATG2A, ATOH8, ATP11A, ATP13A2, ATP1A2, ATP5MK, ATP5PO, ATP6V1H, ATPAF2, AUP1, AVEN, AVP, AXIN1, B3GNT2, B3GNT8, B4GALT7, BAG6, BAHCC1, BAMBI, BANF1, BAZ2A, BIRC2, BLOC1S1, BMI1, BNIP3L,
BPIFA1, BPIFB2, BRD2, BRI3BP, BRMS1, BSND, BTBD16, C12orf57, C1D, C1GALT1, C1QB, C1QTNF4, C2CD4C, CABP7, CACNA1D, CADPS2, CALB2, CALCOCO2, CAMK2N2, CAMSAP3, CAPZA2, CARD14, CARS2, CASD1, CASTOR1,
CATSPER3, CATSPERD, CAV1, CBX4, CCDC117, CCDC120, CCDC142, CCDC154, CCDC157, CCDC88A, CCL25, CCM2, CCN1, CCNE2, CCNY, CCT3, CD52, CDC14A, CDC16, CDC42BPG, CDC6, CDH15, CDHR2, CDK4, CDK5,
CDKN2D, CDNF, CEACAM1, CEACAM5, CENATAC, CEP41, CEP68, CERK, CERS5, CES4A, CFL1, CHADL, CHAF1B, CHCHD7, CHD7, CHGA, CHKA, CHMP4C, CIBAR2, CIITA, CILP, CLCN1, CLDN25, CLIC3, CLOCK,
CMTM8, CNIH2, CNKSR3, CNN2, CNOT9, CNP, COL18A1, COL4A1, COL4A2, COLEC12, COMT, COQ10A, CORO1B, CORO6, COX6A1, COXFA4, CPEB4, CPN2, CPNE3, CPNE7, CPT1A, CREB3L3, CREM, CSGALNACT1, CSNK2B,
CTNNAL1, CTSF, CTXN1, CUL2, CUL4A, CX3CL1, CYB5D2, CYP8B1, CYRIB, DAZAP2, DBNL, DCAF13, DCPS, DCUN1D2, DCUN1D5, DDN, DDX1, DDX19B, DDX41, DECR1, DEF6, DEF8, DENND10, DENND4C, DEPTOR,
DERL1, DGCR2, DIP2C, DIPK1C, DLAT, DLL1, DNAJB1, DNAJB14, DNAJC27, DNMT3A, DOCK6, DOLPP1, DPAGT1, DPM2, DPP3, DPY19L4, DRAP1, DRG1, DSCC1, DTNB, DUSP4, DXO, DYNC2H1, E2F1, EBAG9,
EFCAB7, EFNB2, EFR3A, EHBP1, EHD1, EIF1AD, EIF3E, EIF4E1B, EIF4ENIF1, EIF4G3, EIF5B, EIF6, ELAVL1, ELK4, ELMOD2, ELMOD3, ELOVL2, ENTREP3, ENY2, EPC1, EPPIN, ERFE, ERH, ESCO1, ETAA1,
EVI5L, EWSR1, EXOSC1, EXT1, EYA3, F11R, F13B, FADS6, FAM110B, FAM110D, FAM151A, FAM171A1, FAM171B, FAM234A, FAM3C, FAM50B, FAM89B, FANCL, FARP2, FAU, FBXO25, FBXO5, FCHSD1, FEZF1, FGD2,
FGF11, FGF18, FGF2, FGF4, FGFR1, FIBP, FIGNL1, FIGNL2, FKBP2, FLII, FLVCR2, FNDC5, FOXP2, FRMD8, FZR1, GALNT16, GALNTL5, GAREM2, GART, GAS2L1, GAS6, GASK1A, GATA6, GCAT, GCGR,
GCNT3, GDAP2, GDI2, GEM, GFRA4, GGT7, GHR, GIGYF1, GJC1, GJD3, GLCCI1, GLS, GLYR1, GMFG, GMIP, GMNN, GNAT1, GNB1, GNB3, GOLM1, GPANK1, GPER1, GPR101, GPR17, GPR35,
GPR85, GRB7, GREB1L, GRIN3B, GRK2, GRTP1, GTPBP1, GUCY1B1, GXYLT1, H2AC20, H2AC21, H2AZ2, H2BC21, HAPLN4, HDAC5, HECTD3, HES6, HES7, HIC1, HIC2, HIF1AN, HJURP, HNRNPAB, HOXA10, HOXA3,
HOXB1, HOXD10, HOXD4, HPS4, HS3ST3B1, HSF4, HSPA14, HTR2B, HTRA2, HUS1, HYAL1, ICA1, ICAM5, ICOSLG, IDI1, IER2, IFNAR1, IGDCC4, IGFALS, IGFBP1, IL17RC, IL18, IL2, IL22RA2, IMPA1,
IMPDH1, IMPDH2, ING1, ING3, INPP5F, INSR, INTS8, IRF4, IRS2, ITFG2, ITGB2, ITLN1, JPT2, JSRP1, KAT7, KCP, KDM2A, KDM5C, KHDRBS3, KIF18B, KIF5B, KIFC1, KIFC2, KLC2, KLF2,
KLF6, KLF8, KLF9, KLHL40, KMT5A, KMT5B, KYAT1, LAMP1, LARP1, LARP4B, LAT2, LCTL, LGI4, LIG4, LIMK2, LMOD3, LONP1, LRP12, LRP5, LRRC26, LRRC8A, LSM12, LTBP3, LTBR, LY6G5B,
LYN, LYPLA1, MAFA, MALAT1, MAP1LC3B, MAP2K2, MAP2K7, MAP3K2, MAP3K8, MAP4K2, MCM9, MCOLN1, MCPH1, MDFIC, MED1, MED24, MEF2D, MEIS1, MET, MEX3D, MIB1, MIB2, MIOS, MIR1224, MIR143,
MIR145, MIR184, MIR195, MIR196B, MIR202, MIR337, MIR497, MIR665, MLEC, MNT, MPG, MPP7, MPST, MRFAP1, MRPL12, MRPL15, MRPL49, MRPS24, MRS2, MTA3, MTHFD1L, MTMR3, MTMR4, MTSS1, MUS81,
MYBPC3, MYL6, MYO1C, MYO1D, NAA30, NAA38, NAA80, NABP2, NACC1, NANP, NAP1L1, NAXD, NDRG1, NDUFS7, NDUFV1, NEAT1, NECAB1, NEDD9, NEK8, NEMP1, NF2, NFS1, NFYA, NHLRC1, NHP2,
NLGN2, NLRC5, NME3, NMT2, NOD2, NOTUM, NPM1, NPRL3, NRF1, NRN1, NSMAF, NSMCE2, NT5C1B, NTAQ1, NUBP2, NUDCD1, NUDT22, NUFIP2, NXPE3, OAS3, OGDH, OGG1, ORC2, OSGIN2, OTUD6B,
OTX1, OVOL1, PAIP2, PAN2, PANK2, PAPOLG, PATZ1, PAX2, PCDH1, PCID2, PCMTD1, PCYT2, PDCD11, PDCD7, PDCL2, PDE6C, PDE6G, PDLIM4, PDP1, PEG10, PELI1, PENK, PER1, PFN3, PHETA1,
PHF20L1, PHF23, PHLDA3, PIGC, PIGH, PIK3IP1, PISD, PITPNM1, PKD1, PKD1L3, PKD2L2, PKN1, PLA2G4D, PLAG1, PLEC, PLEKHF2, PLK4, PMS2, POLD2, POLDIP2, POLR1B, POLR1C, PON2, PPARA, PPHLN1,
PPIA, PPL, PPM1B, PPM1K, PPM1L, PPP1CA, PPP1R14B, PPP1R9A, PPP2R5B, PPP2R5D, PPP3R1, PPP6R3, PRICKLE1, PRKAR2A, PROC, PROKR2, PRPSAP1, PSMB3, PSME4, PSPC1, PSTPIP1, PTBP1, PTGES2, PTGIS, PTMS,
PURB, PUSL1, PYCR1, RAB10, RAB12, RAB1A, RAB2A, RAB40C, RABIF, RAD21, RAD51, RAD54B, RAET1E, RANBP3, RANBP6, RARG, RASA3, RASL12, RB1CC1, RBM4B, RCE1, REL, RELA, REP15, RETSAT,
REXO4, RGS3, RHBDD3, RHBDF2, RHBG, RHOA, RILP, RIMS2, RIPK2, RMND1, RNF114, RNF139, RNF182, RNF19B, RNF215, RNF41, RNU12, ROCK1, ROMO1, RPA2, RPA3, RPL28, RPL7L1, RPS20, RPS26,
RPS27A, RPS6KB2, RPS6KL1, RPUSD2, RTN4, RUNX3, SAC3D1, SACK1H, SAMD4B, SAP30L, SARDH, SBNO1, SCAF11, SCAMP3, SCYL1, SDCBP, SDHAF3, SDR9C7, SEC14L2, SEC16B, SEM1, SEMA3B, SEMA3F, SEMA4C, SENP1,
SERPINF2, SERTAD2, SETD2, SF1, SF3A1, SFTA2, SH3BGR, SIK3, SIPA1, SIRT7, SIT1, SLAMF7, SLC11A2, SLC12A3, SLC13A4, SLC17A9, SLC19A2, SLC20A1, SLC25A13, SLC25A32, SLC25A34, SLC25A41, SLC26A2, SLC26A6, SLC2A13,
SLC33A2, SLC35C1, SLC35E3, SLC35E4, SLC35F3, SLC35G3, SLC38A2, SLC38A8, SLC39A5, SLC39A9, SLC3A2, SLC43A1, SLC44A2, SLC44A3, SLC46A1, SLC4A1, SLC4A2, SLC9D1, SMARCD3, SMG1, SMO, SMPD4, SMPDL3B, SMTN, SNHG1,
SNORA17A, SNORA17B, SNORA30, SNORD42A, SNORD4A, SNORD7, SNORD72, SNRK, SNRPD1, SNX15, SNX32, SNX8, SON, SP1, SP100, SPATA2, SPATS2, SPR, SPRED2, SPRN, SPSB3, SQLE, SQOR, SRCIN1, SREBF1,
SRRD, SRSF3, SSTR3, ST3GAL1, ST3GAL4, STARD7, STK10, STRA8, STX5, SUN3, SUV39H2, SYBU, SYVN1, TAF2, TAF4, TBC1D10A, TBC1D10C, TBC1D14, TBC1D31, TBX2, TCEA3, TCF25, TCTA, TEP1, TERC,
TET3, TFDP1, TGM7, TGS1, THOC5, TIMM44, TJAP1, TLCD1, TM6SF2, TM7SF2, TMEM106B, TMEM117, TMEM123, TMEM130, TMEM132A, TMEM132B, TMEM134, TMEM151A, TMEM168, TMEM17, TMEM204, TMEM210, TMEM229A, TMEM63A, TMEM64,
TMEM65, TMEM68, TMPRSS6, TMUB1, TNF, TNS2, TNS3, TNS4, TOX, TPSG1, TREML2, TREML4, TRIB1, TRIM25, TRIM38, TRIM43, TRIM65, TRIM7, TRMT1, TRMT61A, TRPS1, TRPT1, TSC22D4, TSGA13, TSPAN12,
TSPAN33, TSPOAP1, TSSK1A, TST, TTLL5, TTPA, TUBGCP3, TUG1, TWF1, TXNDC9, TXNRD2, UBE2G1, UBE2H, UBN1, UBR3, UBR4, UBTD2, UGP2, UNC13D, UPF3A, UQCR10, URGCP, UROD, USP34, VAMP8,
VMA12, VPS11, VPS54, VRK2, VSNL1, WAC, WDFY2, WDR3, WDR91, WHR1, WIPI2, WRAP53, WWP1, XBP1, YAP1, YIPF3, YIPF4, YKT6, YWHAG, ZBTB2, ZBTB32, ZBTB9, ZDHHC1, ZDHHC16, ZEB1,
ZFAND2A, ZFAT, ZFR2, ZFTRAF1, ZFYVE27, ZHX1, ZHX2, ZMAT5, ZMIZ2, ZMYM5, ZMYND11, ZNHIT2, ZNRD2, ZNRF4

Experiment (factor, PMID, method, cell type, species): SREBF2 21459322 CHIPSEQ LIVER MOUSE
